Organism: Homo sapiens
Source: miEAA, NPInter mature

microRNAs (17):
hsa-miR-154-3p, hsa-miR-6835-3p, hsa-miR-4458, hsa-miR-151b, hsa-miR-22-3p, hsa-miR-330-3p, hsa-miR-760, hsa-miR-4429, hsa-miR-151a-3p, hsa-miR-28-3p, hsa-miR-543, hsa-miR-320b, hsa-miR-4500, hsa-miR-187-3p, hsa-miR-3139, hsa-miR-320c, hsa-miR-708-3p

microRNA set: NONHSAG032704
